Set: Sphingolipid levels
Species: Homo sapiens
Database: Harmonizome dataset GWAS Catalog SNP-Phenotype Associations
Link: https://www.ebi.ac.uk/gwas/search?query=Sphingolipid levels
Set type: phenotype
Association: gene-phenotype associations by manual GWAS curation
Measurement: genetic association by data aggregation from genome-wide association and other genetic association studies

Genes (7):
ATP10D, RAB3IL1, FADS3, APOC1P1, TM4SF5, ZNF101, CNTNAP4
